Organism: Homo sapiens
Source: Harmonizome dataset GeneRIF Biological Term Annotations
Set type: biological term
Association: gene-biological term associations from literature-supported statements describing functions of genes
Measurement: association by literature curation

Genes (14):
- ATM (ATM serine/threonine kinase)
- CD28 (CD28 molecule)
- CD44 (CD44 molecule (IN blood group))
- CFL1 (cofilin 1)
- HRH4 (histamine receptor H4)
- IL6ST (interleukin 6 cytokine family signal transducer)
- LIMK2 (LIM domain kinase 2)
- MET (MET proto-oncogene, receptor tyrosine kinase)
- RASSF1 (Ras association domain family member 1)
- STAT3 (signal transducer and activator of transcription 3)
- STK3 (serine/threonine kinase 3)
- TNF (tumor necrosis factor)
- TNFSF12 (TNF superfamily member 12)
- TP73 (tumor protein p73)

Gene list: emanating
